Gene list: GOBP_MATERNAL_PLACENTA_DEVELOPMENT
Species: Homo sapiens
Database: MSigDB 2026.2.Hs, GO biological process
Description: maternal placenta development
Exact source: GO:0001893

Members (19):
- SPP1 (secreted phosphoprotein 1)
- DCAF13 (DDB1 and CUL4 associated factor 13)
- STOX2 (storkhead box 2)
- PARP2 (poly(ADP-ribose) polymerase 2)
- BSG (basigin (Ok blood group))
- GHRL (ghrelin and obestatin prepropeptide)
- STC1 (stanniocalcin 1)
- TCF23 (transcription factor 23)
- GHSR (growth hormone secretagogue receptor)
- PTN (pleiotrophin)
- NDP (norrin cystine knot growth factor NDP)
- STC2 (stanniocalcin 2)
- VDR (vitamin D receptor)
- PARP1 (poly(ADP-ribose) polymerase 1)
- NDRG3 (NDRG family member 3)
- TPPP3 (tubulin polymerization promoting protein family member 3)
- PRNP (prion protein (Kanno blood group))
- PPARD (peroxisome proliferator activated receptor delta)
- TMED2 (transmembrane p24 trafficking protein 2)
